# sperm midpiece (GO:0097225)

Organism: Homo sapiens
Source: miEAA, GO Annotations indirect mature

microRNAs (427):
hsa-let-7b-5p, hsa-let-7d-5p, hsa-let-7e-5p, hsa-miR-1-3p, hsa-miR-106a-3p, hsa-miR-106b-5p, hsa-miR-10a-3p, hsa-miR-1178-5p, hsa-miR-1185-5p, hsa-miR-1193, hsa-miR-1199-5p, hsa-miR-1207-5p, hsa-miR-122-5p, hsa-miR-1224-3p, hsa-miR-1225-3p, hsa-miR-1227-3p, hsa-miR-122b-5p, hsa-miR-1233-3p, hsa-miR-1233-5p, hsa-miR-124-3p, hsa-miR-1245a, hsa-miR-1249-5p, hsa-miR-1252-3p, hsa-miR-125b-5p, hsa-miR-1260a,
hsa-miR-1260b, hsa-miR-1268a, hsa-miR-1268b, hsa-miR-127-5p, hsa-miR-1272, hsa-miR-1273h-3p, hsa-miR-1273h-5p, hsa-miR-1277-5p, hsa-miR-128-3p, hsa-miR-1283, hsa-miR-1289, hsa-miR-129-5p, hsa-miR-1290, hsa-miR-1297, hsa-miR-1304-3p, hsa-miR-1307-3p, hsa-miR-130a-3p, hsa-miR-130b-3p, hsa-miR-130b-5p, hsa-miR-132-3p, hsa-miR-1321, hsa-miR-134-5p, hsa-miR-135a-3p, hsa-miR-142-3p, hsa-miR-143-3p,
hsa-miR-149-3p, hsa-miR-150-3p, hsa-miR-150-5p, hsa-miR-155-5p, hsa-miR-15b-5p, hsa-miR-16-5p, hsa-miR-17-5p, hsa-miR-1825, hsa-miR-1827, hsa-miR-183-5p, hsa-miR-188-3p, hsa-miR-18a-5p, hsa-miR-18b-5p, hsa-miR-190a-3p, hsa-miR-1910-3p, hsa-miR-1913, hsa-miR-1914-3p, hsa-miR-1915-3p, hsa-miR-1915-5p, hsa-miR-196a-5p, hsa-miR-197-3p, hsa-miR-1976, hsa-miR-199a-5p, hsa-miR-199b-5p, hsa-miR-19a-3p,
hsa-miR-19b-3p, hsa-miR-203a-3p, hsa-miR-203a-5p, hsa-miR-204-3p, hsa-miR-205-5p, hsa-miR-208a-5p, hsa-miR-208b-5p, hsa-miR-20a-5p, hsa-miR-20b-5p, hsa-miR-21-5p, hsa-miR-2114-3p, hsa-miR-2116-3p, hsa-miR-214-3p, hsa-miR-221-3p, hsa-miR-224-5p, hsa-miR-2355-3p, hsa-miR-2392, hsa-miR-26a-5p, hsa-miR-26b-5p, hsa-miR-297, hsa-miR-301a-3p, hsa-miR-301b-3p, hsa-miR-302c-3p, hsa-miR-30a-3p, hsa-miR-30b-3p,
hsa-miR-30d-3p, hsa-miR-30e-3p, hsa-miR-3116, hsa-miR-3118, hsa-miR-3124-3p, hsa-miR-3125, hsa-miR-3135b, hsa-miR-3136-5p, hsa-miR-3140-3p, hsa-miR-3145-5p, hsa-miR-3148, hsa-miR-3149, hsa-miR-3150b-3p, hsa-miR-3161, hsa-miR-3165, hsa-miR-3166, hsa-miR-3167, hsa-miR-3175, hsa-miR-3184-5p, hsa-miR-3192-5p, hsa-miR-3198, hsa-miR-32-5p, hsa-miR-320a-3p, hsa-miR-324-3p, hsa-miR-324-5p,
hsa-miR-331-3p, hsa-miR-335-3p, hsa-miR-335-5p, hsa-miR-337-3p, hsa-miR-339-5p, hsa-miR-340-3p, hsa-miR-3605-5p, hsa-miR-3606-5p, hsa-miR-3612, hsa-miR-3652, hsa-miR-3655, hsa-miR-3658, hsa-miR-3662, hsa-miR-3665, hsa-miR-3666, hsa-miR-3678-3p, hsa-miR-3679-5p, hsa-miR-3689a-3p, hsa-miR-3689b-3p, hsa-miR-3689c, hsa-miR-371b-3p, hsa-miR-3909, hsa-miR-3916, hsa-miR-3918, hsa-miR-3924,
hsa-miR-3925-3p, hsa-miR-3925-5p, hsa-miR-3928-5p, hsa-miR-3941, hsa-miR-412-3p, hsa-miR-423-5p, hsa-miR-4251, hsa-miR-4252, hsa-miR-4267, hsa-miR-4272, hsa-miR-4273, hsa-miR-4275, hsa-miR-4276, hsa-miR-4279, hsa-miR-4293, hsa-miR-4294, hsa-miR-4295, hsa-miR-4303, hsa-miR-4309, hsa-miR-4312, hsa-miR-4313, hsa-miR-4314, hsa-miR-4315, hsa-miR-4329, hsa-miR-4430,
hsa-miR-4432, hsa-miR-4433a-5p, hsa-miR-4433b-5p, hsa-miR-4439, hsa-miR-4465, hsa-miR-4469, hsa-miR-4470, hsa-miR-4471, hsa-miR-4473, hsa-miR-4486, hsa-miR-4496, hsa-miR-4510, hsa-miR-4512, hsa-miR-4513, hsa-miR-4523, hsa-miR-4528, hsa-miR-4534, hsa-miR-4539, hsa-miR-454-3p, hsa-miR-4635, hsa-miR-4638-5p, hsa-miR-4641, hsa-miR-4643, hsa-miR-4646-3p, hsa-miR-4646-5p,
hsa-miR-466, hsa-miR-4662a-5p, hsa-miR-4663, hsa-miR-4668-5p, hsa-miR-4671-3p, hsa-miR-4672, hsa-miR-4684-5p, hsa-miR-4689, hsa-miR-4690-3p, hsa-miR-4694-5p, hsa-miR-4698, hsa-miR-4708-5p, hsa-miR-4711-3p, hsa-miR-4713-5p, hsa-miR-4722-3p, hsa-miR-4726-3p, hsa-miR-4728-5p, hsa-miR-4735-3p, hsa-miR-4736, hsa-miR-4739, hsa-miR-4749-3p, hsa-miR-4753-3p, hsa-miR-4756-5p, hsa-miR-4761-5p, hsa-miR-4763-3p,
hsa-miR-4770, hsa-miR-4771, hsa-miR-4772-3p, hsa-miR-4779, hsa-miR-4784, hsa-miR-4789-3p, hsa-miR-4790-5p, hsa-miR-4793-3p, hsa-miR-4799-5p, hsa-miR-483-3p, hsa-miR-484, hsa-miR-494-3p, hsa-miR-498-5p, hsa-miR-499a-5p, hsa-miR-5000-5p, hsa-miR-5003-3p, hsa-miR-5007-3p, hsa-miR-5007-5p, hsa-miR-500b-3p, hsa-miR-5011-5p, hsa-miR-502-5p, hsa-miR-503-5p, hsa-miR-504-3p, hsa-miR-508-5p, hsa-miR-511-3p,
hsa-miR-512-3p, hsa-miR-5186, hsa-miR-518a-3p, hsa-miR-5190, hsa-miR-5194, hsa-miR-5197-3p, hsa-miR-5197-5p, hsa-miR-519d-3p, hsa-miR-519d-5p, hsa-miR-520f-3p, hsa-miR-526b-5p, hsa-miR-532-3p, hsa-miR-542-3p, hsa-miR-548a-5p, hsa-miR-548ab, hsa-miR-548ac, hsa-miR-548ad-5p, hsa-miR-548ae-5p, hsa-miR-548ak, hsa-miR-548am-5p, hsa-miR-548ap-5p, hsa-miR-548aq-5p, hsa-miR-548ar-5p, hsa-miR-548as-3p, hsa-miR-548as-5p,
hsa-miR-548at-3p, hsa-miR-548au-5p, hsa-miR-548ay-3p, hsa-miR-548ay-5p, hsa-miR-548b-5p, hsa-miR-548bb-3p, hsa-miR-548bb-5p, hsa-miR-548c-3p, hsa-miR-548c-5p, hsa-miR-548d-3p, hsa-miR-548d-5p, hsa-miR-548h-3p, hsa-miR-548h-5p, hsa-miR-548i, hsa-miR-548j-5p, hsa-miR-548n, hsa-miR-548o-5p, hsa-miR-548w, hsa-miR-548y, hsa-miR-548z, hsa-miR-551b-5p, hsa-miR-5579-3p, hsa-miR-559, hsa-miR-564, hsa-miR-567,
hsa-miR-5685, hsa-miR-5692b, hsa-miR-5692c, hsa-miR-570-3p, hsa-miR-574-5p, hsa-miR-578, hsa-miR-580-3p, hsa-miR-580-5p, hsa-miR-583, hsa-miR-585-3p, hsa-miR-586, hsa-miR-593-3p, hsa-miR-599, hsa-miR-6088, hsa-miR-6124, hsa-miR-6127, hsa-miR-6129, hsa-miR-6130, hsa-miR-6132, hsa-miR-6133, hsa-miR-619-5p, hsa-miR-628-5p, hsa-miR-636, hsa-miR-640, hsa-miR-650,
hsa-miR-6506-5p, hsa-miR-6507-5p, hsa-miR-6508-5p, hsa-miR-651-3p, hsa-miR-6511a-5p, hsa-miR-6512-3p, hsa-miR-6513-3p, hsa-miR-6514-5p, hsa-miR-6516-3p, hsa-miR-6516-5p, hsa-miR-661, hsa-miR-668-3p, hsa-miR-670-3p, hsa-miR-6715a-3p, hsa-miR-6720-5p, hsa-miR-6727-3p, hsa-miR-6731-5p, hsa-miR-6734-5p, hsa-miR-6738-5p, hsa-miR-6742-3p, hsa-miR-6747-3p, hsa-miR-6749-3p, hsa-miR-675-3p, hsa-miR-6750-5p, hsa-miR-6751-3p,
hsa-miR-6752-3p, hsa-miR-6754-3p, hsa-miR-6758-3p, hsa-miR-676-3p, hsa-miR-6761-5p, hsa-miR-6764-5p, hsa-miR-6767-3p, hsa-miR-6771-3p, hsa-miR-6778-3p, hsa-miR-6778-5p, hsa-miR-6779-5p, hsa-miR-6780a-5p, hsa-miR-6785-5p, hsa-miR-6787-3p, hsa-miR-6797-5p, hsa-miR-6799-5p, hsa-miR-6806-3p, hsa-miR-6809-3p, hsa-miR-6818-3p, hsa-miR-6822-5p, hsa-miR-6823-3p, hsa-miR-6823-5p, hsa-miR-6827-3p, hsa-miR-6836-5p, hsa-miR-6837-3p,
hsa-miR-6840-3p, hsa-miR-6841-3p, hsa-miR-6844, hsa-miR-6852-3p, hsa-miR-6855-3p, hsa-miR-6857-3p, hsa-miR-6858-5p, hsa-miR-6859-5p, hsa-miR-6867-5p, hsa-miR-6879-3p, hsa-miR-6883-5p, hsa-miR-6890-3p, hsa-miR-6894-5p, hsa-miR-6895-3p, hsa-miR-6895-5p, hsa-miR-7-1-3p, hsa-miR-7-2-3p, hsa-miR-7-5p, hsa-miR-7106-5p, hsa-miR-7113-3p, hsa-miR-7150, hsa-miR-7158-5p, hsa-miR-7160-5p, hsa-miR-744-5p, hsa-miR-759,
hsa-miR-765, hsa-miR-766-3p, hsa-miR-767-3p, hsa-miR-7702, hsa-miR-7703, hsa-miR-7843-3p, hsa-miR-7977, hsa-miR-8055, hsa-miR-8056, hsa-miR-8059, hsa-miR-8060, hsa-miR-8063, hsa-miR-8067, hsa-miR-8077, hsa-miR-8079, hsa-miR-8082, hsa-miR-8085, hsa-miR-8087, hsa-miR-873-5p, hsa-miR-876-5p, hsa-miR-877-3p, hsa-miR-889-5p, hsa-miR-921, hsa-miR-92a-3p, hsa-miR-92b-3p,
hsa-miR-93-3p, hsa-miR-93-5p
